Gene list: Stem Cell Endometrium Human
Species: Homo sapiens
Database: Enrichr library CellMarker 2024
Set type: marker genes of a cell type
Resource: http://bio-bigdata.hrbmu.edu.cn/CellMarker/

Genes (11):
CD34 CDH5 KIF4A KIT LGR5 NANOG NT5E PECAM1 POU5F1 SOX2 THY1
